calcineurin complex
Danio rerio, Gene Ontology annotations

A heterodimeric calcium ion and calmodulin dependent protein phosphatase composed of catalytic and regulatory subunits; the regulatory subunit is very similar in sequence to calmodulin.

Identifier: GO:0005955
Synonyms: protein phosphatase type 2B complex
Parent terms: is a protein serine/threonine phosphatase complex; is a intracellular protein-containing complex
Aspect: cellular component
Evidence codes: IBA biological aspect of ancestor

Genes annotated directly: part of, IBA (5):
ppp3ccb, ppp3ca, ppp3cca, ppp3r1a, ppp3cb
